Organism: Homo sapiens
Source: Harmonizome dataset DisGeNET Gene-Phenotype Associations
Set type: phenotype
Association: gene-phenotype associations curated from genetic association studies
Measurement: genetic association by data aggregation from genome-wide association and other genetic association studies

Genes (8):
- AGA (aspartylglucosaminidase)
- CLN3 (CLN3 lysosomal/endosomal transmembrane protein, battenin)
- FUCA1 (alpha-L-fucosidase 1)
- GLB1 (galactosidase beta 1)
- LIPA (lipase A, lysosomal acid type)
- MAN2B1 (mannosidase alpha class 2B member 1)
- NEU1 (neuraminidase 1)
- SLC17A5 (solute carrier family 17 member 5)

Gene list: Vacuolated Lymphocytes
The presence of clear, sharply defined vacuoles in the lymphocyte cytoplasm. (Human Phenotype Ontology, HP_0001922)
Link: https://www.disgenet.org/browser/0/1/0/C1836855
